# regulation of membrane depolarization during AV node cell action potential (GO:1905027)

Organism: Mus musculus
Source: miEAA, GO Annotations mature

microRNAs (1):
- mmu-miR-208a-3p
